10-hydroxy-9-(phosphonooxy)octadecanoate phosphatase activity
Xenopus laevis, Gene Ontology annotations

Catalysis of the reaction: (9S,10S)-10-hydroxy-9-(phosphonooxy)octadecanoate + H2O = (9S,10S)-9,10-dihydroxyoctadecanoate + phosphate.

Identifier: GO:0033885
Synonyms: (9S,10S)-10-hydroxy-9-(phosphonooxy)octadecanoate phosphohydrolase activity
Parent terms: is a phosphatase activity
Aspect: molecular function
Evidence codes: IEA electronic annotation

Genes annotated directly (1):
- ephx2.L (epoxide hydrolase 2, cytoplasmic L homeolog): enables, IEA
